germ plasm mRNA localization
Danio rerio, Gene Ontology annotations

Any process in which mRNA is transported to, or maintained in, the germ plasm.

Identifier: GO:0019094
Synonyms: establishment and maintenance of germ plasm mRNA localization; germ plasm mRNA localisation
Parent terms: is a germ plasm RNA localization; is a intracellular mRNA localization involved in anterior/posterior axis specification
Aspect: biological process
Evidence codes: IGI genetic interaction

Genes annotated directly (1):
- pum1 (pumilio RNA-binding family member 1): involved in, IGI with ccnb1 PMID:24062337
